TG(14:1(9Z)/22:5(7Z,10Z,13Z,16Z,19Z)/22:5(4Z,7Z,10Z,13Z,16Z))
Homo sapiens, Harmonizome dataset HMDB Metabolites of Enzymes

Link: http://www.hmdb.ca/metabolites/HMDB48360
Set type: metabolite
Association: protein-metabolite associations by manual literature curation
Measurement: association by literature curation

Genes (34):
- APOA1 (apolipoprotein A1)
- APOA4 (apolipoprotein A4)
- APOA5 (apolipoprotein A5)
- APOB (apolipoprotein B)
- APOC3 (apolipoprotein C3)
- APOE (apolipoprotein E)
- CD36 (CD36 molecule (CD36 blood group))
- CEL (carboxyl ester lipase)
- CES1 (carboxylesterase 1)
- CETP (cholesteryl ester transfer protein)
- CPT1A (carnitine palmitoyltransferase 1A)
- CPT1B (carnitine palmitoyltransferase 1B)
- CPT2 (carnitine palmitoyltransferase 2)
- DGAT1 (diacylglycerol O-acyltransferase 1)
- DGAT2 (diacylglycerol O-acyltransferase 2)
- LIPA (lipase A, lysosomal acid type)
- LIPC (lipase C, hepatic type)
- LIPE (lipase E, hormone sensitive type)
- LIPF (lipase F, gastric type)
- LIPG (lipase G, endothelial type)
- LPL (lipoprotein lipase)
- MGLL (monoglyceride lipase)
- MOGAT1 (monoacylglycerol O-acyltransferase 1)
- MOGAT2 (monoacylglycerol O-acyltransferase 2)
- MOGAT3 (monoacylglycerol O-acyltransferase 3)
- MTTP (microsomal triglyceride transfer protein)
- P4HB (prolyl 4-hydroxylase subunit beta)
- PLB1 (phospholipase B1)
- PNLIP (pancreatic lipase)
- PNLIPRP1 (pancreatic lipase related protein 1)
- PNLIPRP2 (pancreatic lipase related protein 2 (gene/pseudogene))
- PNPLA3 (patatin like domain 3, 1-acylglycerol-3-phosphate O-acyltransferase)
- PNPLA4 (patatin like domain 4, phospholipase and triacylglycerol lipase)
- SLC27A1 (solute carrier family 27 member 1)
